# SigB-1 – General Stress 1 iModulon

Organism: Bacillus subtilis 168
Source: iModulonDB, dataset nicolas
Method: independent component analysis of an RNA expression compendium
Expression variance explained: 1.90%

Member genes:
- yaaI (BSU_00170): unknown [Secondary metabolite biosynthesis, transport, and catabolism]
- ctc (BSU_00520): ribosomal protein [Translation, ribosomal structure and biogenesis]
- ndhF (BSU_01830): NADH dehydrogenase (subunit 5) [Energy production and conversion]
- ybcC (BSU_01845): unknown [Function unknown]
- S74 (new_209557_209632): intergenic region
- ybcF (BSU_01860): unknown [Inorganic ion transport and metabolism]
- cypC (BSU_02100): fatty acid beta-hydroxylating cytochrome P450, protection against paraquat stress [Secondary metabolite biosynthesis, transport, and catabolism]
- ybyB (BSU_02110): unknown [Function unknown]
- ycbP (BSU_02590): unknown [Function unknown]
- ycdF (BSU_02830): unknown [Lipid transport and metabolism]
- ycdG (BSU_02840): unknown [Carbohydrate transport and metabolism]
- yczO (BSU_04039): unknown
- ydaD (BSU_04190): unknown [Lipid transport and metabolism]
- ydaE (BSU_04200): lyxose isomerase [Function unknown]
- ydaG (BSU_04220): putative pyridoxamine 5'-phosphate oxidase [Function unknown]
- ydaP (BSU_04340): putative pyruvate oxidase [Amino acid transport and metabolism]
- ydaS (BSU_04370): unknown [Function unknown]
- ydaT (BSU_04380): unknown [Function unknown]
- gsiB (BSU_04400): general stress protein [Function unknown]
- ydbD (BSU_04430): unknown [Inorganic ion transport and metabolism]
- rsbV (BSU_04710): anti-anti-[[protein|580011DE5DC40EC9E7E0512791D328FAA010DCB8]] [Signal transduction]
- rsbW (BSU_04720): anti-[SW|sigma factor], protein serine kinase [Nucleotide transport and metabolism]
- sigB (BSU_04730): [SW|RNA polymerase] [SW|sigma factor] [[protein|580011DE5DC40EC9E7E0512791D328FAA010DCB8]] [Transcription]
- rsbX (BSU_04740): protein serine phosphatase, feedback PP2C [Transcription]
- ydhK (BSU_05790): unknown [Cell wall/membrane/envelope biogenesis]
- yerD (BSU_06590): unknown [Amino acid transport and metabolism]
- opuE (BSU_06660): proline transporter
- S236 (new_728319_728449_c): 5'UTR of opuE
- yflT (BSU_07550): unknown [Function unknown]
- yflA (BSU_07750): unknown
- S272 (new_846186_849552): 3'UTR of yflA
- yfkM (BSU_07850): glyoxalase III-like enzyme [Function unknown]
- yfkJ (BSU_07880): protein tyrosine phosphatase [Signal transduction]
- yfkI (BSU_07890): unknown [Function unknown]
- yfkH (BSU_07900): unknown [Function unknown]
- S275 (new_863681_863837): independent transcript
- S276 (new_864500_865153): 5'UTR of chaA
- chaA (BSU_07920): calcium export via proton antiporter [Inorganic ion transport and metabolism]
- yfkD (BSU_07930): unknown [Function unknown]
- yfhK (BSU_08570): unknown [Signal transduction]
- S292 (new_929322_929389): intergenic region
- yfhM (BSU_08590): unknown [Function unknown]
- csbB (BSU_08600): lipoteichoic acid glycosyltransferase [Cell wall/membrane/envelope biogenesis]
- yhcM (BSU_09140): unknown [Function unknown]
- glpK (BSU_09290): glycerol kinase [Energy production and conversion]
- S322 (new_1004835_1004923): 3'UTR of glpK
- S323 (new_1006655_1006728): intergenic region
- ygxB (BSU_09390): unknown [Cell wall/membrane/envelope biogenesis]
- yhdN (BSU_09530): aldo/keto reductase, specific for NADP [Energy production and conversion]
- nhaX (BSU_09690): unknown [Signal transduction]
- S365 (new_1116857_1117712_c): intergenic region
- yhxD (BSU_10430): unknown [Lipid transport and metabolism]
- S381 (new_1150464_1151119): independent transcript
- S385 (new_1151121_1151285): 3' of S381
- yjzE (BSU_11839): unknown [Function unknown]
- yjgB (BSU_12150): unknown [Function unknown]
- yjgC (BSU_12160): formate dehydrogenase [Energy production and conversion]
- yjgD (BSU_12170): unknown [Function unknown]
- ykgA (BSU_13020): unknown [Amino acid transport and metabolism]
- ohrB (BSU_13160): unknown
- ykzN (BSU_13169): unknown
- S468 (new_1382628_1383305): 3'UTR of ykzN
- S489 (new_1430539_1430623): 5'UTR of spo0E
- S536 (new_1537029_1537112): 5'UTR of ykzI
- ykzI (BSU_14660): unknown [Function unknown]
- yoxC (BSU_18510): unknown
- yoxB (BSU_18520): unknown [Function unknown]
- yocB (BSU_19150): unknown [Function unknown]
- yocK (BSU_19240): general stress protein [Signal transduction]
- bmrU (BSU_24000): multidrug resistance protein [Lipid transport and metabolism]
- S926 (new_2560260_2560488_c): 3'UTR of corA
- corA (BSU_24740): unknown [Inorganic ion transport and metabolism]
- yqhB (BSU_24750): unknown
- rsbRD (BSU_24760): [[protein|621357D1FB6AC1B0499732EFE226F982B26CE34E]] paralog [Signal transduction]
- S928 (new_2563803_2563987_c): intergenic region
- mgsR (BSU_24770): transcriptional regulator [Inorganic ion transport and metabolism]
- S936 (new_2586107_2586175_c): 5'UTR of sodA
- csbX (BSU_27760): unknown
- ysnF (BSU_28340): unknown [Function unknown]
- S1078 (new_2913380_2913589_c): 5'UTR of trxA
- ytxJ (BSU_29760): putative bacillredoxin [Post-translational modification, protein turnover, and chaperones]
- dps (BSU_30650): mini-ferritin [Inorganic ion transport and metabolism]
- rpmEB (BSU_30700): accessory ribosomal protein [Translation, ribosomal structure and biogenesis]
- ytaB (BSU_30930): unknown [Signal transduction]
- S1199 (new_3224752_3224810): 5'UTR of yuzA
- yuzA (BSU_31380): unknown [Function unknown]
- S1224 (new_3266637_3269004): independent transcript
- yumB (BSU_32100): unknown
- S1238 (new_3301255_3301382_c): 5'UTR of yumB
- S1239 (new_3301384_3301448_c): 5'UTR of yumB
- S1243 (new_3307598_3308367): independent transcript
- yvgO (BSU_33410): unknown [Function unknown]
- iolW (BSU_33530): scyllo-inositol dehydrogenase [Function unknown]
- S1290 (new_3460206_3462957): independent transcript
- S1318 (new_3546111_3546186): 5'UTR of clpP
- S1343 (new_3615385_3615449_c): 5'UTR of csbA
- S1367 (new_3669959_3672791): 5'UTR of yvzE
- ywtG (BSU_35830): putative glucose transporter
- S1379 (new_3693907_3693970_c): 5'UTR of ywtG
- ywsB (BSU_35970): unknown
- csbD (BSU_36670): unknown
- S1418 (new_3774188_3774399_c): intergenic region
- ywmE (BSU_36720): unknown
- ywjC (BSU_37210): unknown [Function unknown]
- ywiE (BSU_37240): minor cardiolipin synthetase
- ywzA (BSU_38180): unknown
- gspA (BSU_38430): general stress protein [Cell wall/membrane/envelope biogenesis]
- yxzF (BSU_38610): unknown [Function unknown]
- katX (BSU_38630): catalase (major catalase in spores)
- aldY (BSU_38830): aldehyde dehydrogenase (NAD)
- S1496 (new_3996629_3996729): 5'UTR of yxjJ
- yxiS (BSU_39040): unknown [Function unknown]
- katE (BSU_39050): catalase 2
- csbC (BSU_39810): putative sugar-H+ symporter
- yxbG (BSU_39840): unknown [Lipid transport and metabolism]
- yycD (BSU_40450): unknown [Function unknown]
- yyzH (BSU_40529): unknown
- yybO (BSU_40570): unknown

Regulator: SigB
Function: Survival of general stressors including ethanol, salt, paraquat, heat, and freeze-thaw
Category: Stress
Overlap with the known regulon: precision 86%, recall 32%
